# dermatan sulfate proteoglycan catabolic process

Organism: Gallus gallus
Source: Gene Ontology annotations
Aspect: biological process
Evidence codes: IEA electronic annotation

The chemical reactions and pathways resulting in the breakdown of dermatan sulfate proteoglycans, which consist of a core protein linked to a dermatan sulfate glycosaminoglycan. The dermatan sulfate chain is composed of the repeating disaccharide unit beta-(1,4)-D-hexuronic acid-beta-(1,3)-N-acetyl-D-galactosamine. The former can be a mixture of sulfated and nonsulfated D-glucuronic and L-iduronic acids and the latter can be O-sulfated.

Genes annotated directly: involved in, IEA (4):
HEXB HEXA IDS IDUA

Identifier: GO:0030209
Synonyms: chondroitin sulfate B catabolic process; chondroitin sulfate B catabolism; dermatan sulfate breakdown; dermatan sulfate catabolism; dermatan sulfate degradation; dermatan sulphate catabolic process
Parent terms: is a proteoglycan catabolic process; is a dermatan sulfate proteoglycan metabolic process
